Organism: Rattus norvegicus
Source: miEAA, miRWalk GO mature

microRNAs (1):
- rno-miR-122-5p

microRNA set: GO0003333 amino acid transmembrane transport
